GO term: racemase and epimerase activity, acting on carbohydrates and derivatives
Species: Danio rerio
Database: Gene Ontology annotations
Description: Catalysis of a reaction that alters the configuration of one or more chiral centers in a carbohydrate molecule.
Identifier: GO:0016857
Parent terms: is a racemase and epimerase activity
Child terms with annotated genes: UDP-N-acetylglucosamine 4-epimerase activity (1); UDP-glucose 4-epimerase activity (1); UDP-N-acetylglucosamine 2-epimerase activity (1); L-fucose mutarotase activity (1); heparosan-N-sulfate-glucuronate 5-epimerase activity (1); chondroitin-glucuronate 5-epimerase activity (1); N-acylglucosamine 2-epimerase activity (1)
Aspect: molecular function
Evidence codes: IBA biological aspect of ancestor; ISS sequence or structural similarity

Genes annotated directly (1):
- fuom (fucose mutarotase): enables, ISS; IBA

Further genes annotated to more specific terms (5):
dsela, gale, glceb, gne, renbp
